# lipid droplet (GO:0005811)

Organism: Homo sapiens
Source: miEAA, GO Annotations indirect mature

microRNAs (1028):
hsa-miR-4445-5p, hsa-miR-378e, hsa-miR-4676-5p, hsa-miR-4295, hsa-miR-4505, hsa-miR-6776-5p, hsa-miR-548ab, hsa-miR-216b-5p, hsa-miR-8052, hsa-miR-589-3p, hsa-miR-4685-3p, hsa-miR-6811-3p, hsa-miR-655-3p, hsa-miR-6736-5p, hsa-let-7a-5p, hsa-miR-455-3p, hsa-miR-6501-3p, hsa-miR-2053, hsa-miR-4479, hsa-miR-3198, hsa-miR-30b-5p, hsa-miR-302b-3p, hsa-miR-8075, hsa-miR-219b-3p, hsa-miR-6085,
hsa-miR-7974, hsa-miR-451b, hsa-miR-330-3p, hsa-miR-148b-5p, hsa-miR-6086, hsa-miR-378a-3p, hsa-miR-494-3p, hsa-miR-769-3p, hsa-miR-3195, hsa-miR-3646, hsa-miR-448, hsa-miR-1267, hsa-miR-4781-3p, hsa-miR-4732-3p, hsa-miR-92b-3p, hsa-miR-548i, hsa-miR-4514, hsa-miR-548y, hsa-miR-378b, hsa-miR-5004-5p, hsa-miR-1304-3p, hsa-miR-590-3p, hsa-miR-4517, hsa-miR-3689c, hsa-miR-34a-5p,
hsa-miR-449b-3p, hsa-miR-6752-3p, hsa-miR-4511, hsa-miR-6835-5p, hsa-miR-4322, hsa-miR-221-3p, hsa-miR-652-3p, hsa-miR-30c-5p, hsa-miR-548ap-5p, hsa-miR-875-5p, hsa-miR-5010-3p, hsa-miR-423-3p, hsa-miR-532-3p, hsa-miR-454-3p, hsa-miR-1200, hsa-miR-6513-5p, hsa-miR-9500, hsa-miR-1298-5p, hsa-miR-4296, hsa-miR-6859-5p, hsa-miR-7705, hsa-miR-4701-3p, hsa-miR-140-3p, hsa-miR-6126, hsa-miR-3926,
hsa-miR-1228-3p, hsa-miR-485-5p, hsa-miR-296-3p, hsa-miR-4673, hsa-miR-4701-5p, hsa-miR-367-5p, hsa-miR-3658, hsa-miR-548am-5p, hsa-miR-4308, hsa-miR-155-5p, hsa-miR-4687-3p, hsa-miR-4684-5p, hsa-miR-106b-3p, hsa-miR-339-5p, hsa-miR-23a-5p, hsa-miR-4633-3p, hsa-miR-361-3p, hsa-miR-7161-5p, hsa-miR-4510, hsa-miR-4772-5p, hsa-miR-3972, hsa-miR-466, hsa-miR-5582-3p, hsa-miR-205-5p, hsa-miR-6778-5p,
hsa-miR-1908-5p, hsa-miR-6071, hsa-miR-483-5p, hsa-miR-4776-3p, hsa-miR-6882-3p, hsa-miR-3665, hsa-miR-4784, hsa-miR-132-3p, hsa-miR-122-5p, hsa-miR-4418, hsa-miR-6508-5p, hsa-miR-4483, hsa-miR-3612, hsa-miR-651-3p, hsa-miR-6131, hsa-miR-345-3p, hsa-miR-193b-5p, hsa-miR-3910, hsa-miR-144-3p, hsa-miR-3913-5p, hsa-miR-500b-3p, hsa-miR-6770-5p, hsa-miR-130b-3p, hsa-miR-6825-5p, hsa-miR-6743-5p,
hsa-miR-324-3p, hsa-miR-6895-3p, hsa-miR-580-3p, hsa-miR-4283, hsa-miR-4284, hsa-miR-30e-3p, hsa-miR-1914-3p, hsa-miR-491-5p, hsa-miR-6883-5p, hsa-miR-1910-3p, hsa-miR-214-5p, hsa-miR-378h, hsa-miR-3662, hsa-miR-6812-5p, hsa-miR-6766-3p, hsa-miR-6514-3p, hsa-miR-5739, hsa-miR-5197-3p, hsa-miR-302d-3p, hsa-miR-6817-3p, hsa-miR-656-5p, hsa-miR-4524a-3p, hsa-miR-1277-5p, hsa-miR-3164, hsa-miR-5590-5p,
hsa-miR-548aj-3p, hsa-miR-4677-5p, hsa-miR-4803, hsa-miR-6127, hsa-miR-3124-5p, hsa-miR-519d-3p, hsa-miR-4437, hsa-miR-455-5p, hsa-miR-4329, hsa-miR-6726-3p, hsa-miR-4436b-3p, hsa-miR-5008-3p, hsa-miR-4469, hsa-miR-665, hsa-miR-1304-5p, hsa-miR-548x-3p, hsa-miR-744-5p, hsa-miR-548w, hsa-miR-4719, hsa-miR-3173-3p, hsa-miR-4515, hsa-miR-20a-5p, hsa-miR-6515-5p, hsa-miR-520h, hsa-miR-4287,
hsa-miR-410-3p, hsa-miR-548ak, hsa-miR-6880-5p, hsa-miR-6864-3p, hsa-miR-138-1-3p, hsa-miR-139-3p, hsa-miR-218-5p, hsa-let-7g-5p, hsa-miR-4433b-5p, hsa-miR-150-5p, hsa-miR-6773-3p, hsa-miR-4709-5p, hsa-miR-1301-5p, hsa-miR-92a-2-5p, hsa-miR-1229-3p, hsa-miR-3680-3p, hsa-miR-5700, hsa-miR-8079, hsa-miR-6819-5p, hsa-miR-6777-5p, hsa-miR-372-3p, hsa-miR-627-3p, hsa-miR-130a-3p, hsa-miR-100-5p, hsa-miR-3184-5p,
hsa-miR-326, hsa-miR-508-3p, hsa-miR-548bb-3p, hsa-miR-6813-5p, hsa-miR-7113-3p, hsa-miR-142-3p, hsa-miR-4730, hsa-miR-93-5p, hsa-miR-3133, hsa-miR-4768-5p, hsa-miR-363-5p, hsa-miR-5089-3p, hsa-miR-3667-5p, hsa-miR-613, hsa-miR-31-3p, hsa-miR-651-5p, hsa-miR-484, hsa-miR-4496, hsa-miR-4773, hsa-miR-30c-1-3p, hsa-miR-4294, hsa-miR-1253, hsa-let-7f-5p, hsa-miR-6893-5p, hsa-miR-7856-5p,
hsa-miR-6077, hsa-miR-519e-5p, hsa-miR-181a-5p, hsa-miR-6727-3p, hsa-miR-548as-5p, hsa-miR-3936, hsa-miR-4687-5p, hsa-miR-30a-5p, hsa-miR-4668-5p, hsa-miR-4328, hsa-miR-1915-3p, hsa-miR-6753-5p, hsa-miR-6797-5p, hsa-miR-3529-5p, hsa-miR-6779-5p, hsa-miR-8082, hsa-miR-4707-3p, hsa-miR-23b-3p, hsa-miR-301b-3p, hsa-miR-1204, hsa-miR-662, hsa-miR-30d-5p, hsa-miR-548z, hsa-miR-4717-5p, hsa-miR-193a-3p,
hsa-miR-615-3p, hsa-miR-7108-3p, hsa-miR-153-5p, hsa-miR-4696, hsa-miR-1825, hsa-miR-593-3p, hsa-miR-6867-3p, hsa-miR-379-5p, hsa-miR-4769-3p, hsa-miR-7162-3p, hsa-miR-125b-5p, hsa-miR-4699-3p, hsa-miR-3134, hsa-miR-199b-5p, hsa-miR-548j-5p, hsa-miR-6849-3p, hsa-miR-6505-5p, hsa-miR-6748-5p, hsa-miR-4293, hsa-miR-1245a, hsa-miR-2355-3p, hsa-miR-4794, hsa-miR-18a-3p, hsa-miR-4723-3p, hsa-miR-8055,
hsa-miR-5011-3p, hsa-miR-29a-5p, hsa-miR-6894-5p, hsa-miR-149-3p, hsa-miR-127-5p, hsa-miR-764, hsa-miR-589-5p, hsa-miR-103b, hsa-miR-6873-3p, hsa-miR-6083, hsa-miR-450a-1-3p, hsa-miR-186-3p, hsa-miR-520g-3p, hsa-miR-4463, hsa-miR-1324, hsa-miR-4779, hsa-miR-3123, hsa-miR-4751, hsa-miR-4774-3p, hsa-miR-5089-5p, hsa-miR-5787, hsa-miR-7151-3p, hsa-miR-186-5p, hsa-miR-6512-3p, hsa-miR-6130,
hsa-miR-3171, hsa-miR-548u, hsa-miR-6794-3p, hsa-miR-216a-3p, hsa-miR-4422, hsa-miR-449b-5p, hsa-miR-29c-3p, hsa-miR-4660, hsa-miR-548h-5p, hsa-miR-548ay-5p, hsa-miR-369-5p, hsa-miR-3689a-3p, hsa-miR-6735-3p, hsa-miR-512-3p, hsa-miR-5088-5p, hsa-miR-4644, hsa-miR-101-3p, hsa-miR-378c, hsa-miR-329-5p, hsa-miR-6806-3p, hsa-miR-6874-3p, hsa-miR-7515, hsa-miR-6735-5p, hsa-miR-1296-5p, hsa-miR-4635,
hsa-miR-548aq-5p, hsa-miR-6761-5p, hsa-miR-185-5p, hsa-miR-6783-5p, hsa-miR-107, hsa-miR-1297, hsa-miR-6749-3p, hsa-miR-513a-5p, hsa-miR-21-5p, hsa-miR-6134, hsa-miR-6165, hsa-miR-4756-5p, hsa-miR-106a-5p, hsa-miR-873-5p, hsa-miR-8084, hsa-miR-4458, hsa-miR-4727-5p, hsa-miR-16-5p, hsa-miR-4504, hsa-miR-3916, hsa-miR-4722-3p, hsa-miR-551b-5p, hsa-miR-6801-5p, hsa-miR-3663-3p, hsa-miR-29b-2-5p,
hsa-miR-6739-5p, hsa-miR-5582-5p, hsa-miR-6759-3p, hsa-miR-4524b-3p, hsa-miR-34c-5p, hsa-miR-30b-3p, hsa-miR-939-5p, hsa-miR-544b, hsa-miR-509-3-5p, hsa-miR-4791, hsa-miR-3132, hsa-miR-3185, hsa-miR-208a-5p, hsa-miR-501-5p, hsa-miR-3677-3p, hsa-miR-548j-3p, hsa-miR-377-3p, hsa-miR-6784-3p, hsa-miR-3940-5p, hsa-miR-5587-5p, hsa-miR-6733-5p, hsa-miR-676-3p, hsa-miR-664a-5p, hsa-miR-216a-5p, hsa-miR-138-2-3p,
hsa-miR-650, hsa-miR-4728-5p, hsa-miR-8067, hsa-miR-544a, hsa-miR-4638-3p, hsa-miR-19a-3p, hsa-miR-5702, hsa-miR-139-5p, hsa-miR-6511b-5p, hsa-miR-28-5p, hsa-miR-766-3p, hsa-miR-500a-3p, hsa-miR-6778-3p, hsa-miR-5681a, hsa-miR-4451, hsa-miR-4292, hsa-miR-200c-3p, hsa-miR-4633-5p, hsa-miR-96-3p, hsa-miR-6504-5p, hsa-miR-3183, hsa-miR-6511a-5p, hsa-miR-208b-5p, hsa-miR-6890-3p, hsa-miR-548h-3p,
hsa-miR-3714, hsa-miR-4251, hsa-miR-3179, hsa-miR-149-5p, hsa-miR-6747-3p, hsa-miR-3150a-3p, hsa-miR-103a-3p, hsa-miR-6745, hsa-miR-5683, hsa-miR-767-3p, hsa-miR-661, hsa-miR-519c-3p, hsa-miR-483-3p, hsa-miR-124-3p, hsa-miR-197-3p, hsa-miR-3116, hsa-miR-6817-5p, hsa-miR-4639-3p, hsa-miR-6874-5p, hsa-miR-518b, hsa-miR-342-3p, hsa-miR-5693, hsa-miR-6818-3p, hsa-miR-4468, hsa-miR-208a-3p,
hsa-miR-194-5p, hsa-miR-1252-3p, hsa-miR-4265, hsa-miR-30d-3p, hsa-miR-6771-3p, hsa-miR-548ah-5p, hsa-miR-875-3p, hsa-miR-7854-3p, hsa-miR-4778-3p, hsa-miR-4282, hsa-miR-7112-5p, hsa-let-7c-5p, hsa-miR-4763-5p, hsa-miR-6780a-3p, hsa-miR-8062, hsa-miR-6788-5p, hsa-miR-4507, hsa-miR-4729, hsa-miR-4674, hsa-miR-3609, hsa-miR-548c-3p, hsa-miR-1257, hsa-miR-4319, hsa-miR-2467-5p, hsa-miR-1233-5p,
hsa-miR-301a-3p, hsa-miR-8485, hsa-miR-671-5p, hsa-miR-6728-3p, hsa-miR-378g, hsa-miR-1249-5p, hsa-miR-642b-5p, hsa-miR-4430, hsa-miR-3664-5p, hsa-miR-329-3p, hsa-miR-3672, hsa-miR-1224-3p, hsa-miR-7847-3p, hsa-miR-586, hsa-miR-548n, hsa-miR-449c-5p, hsa-miR-15b-5p, hsa-miR-4726-3p, hsa-miR-4756-3p, hsa-miR-6757-3p, hsa-miR-644a, hsa-miR-4664-5p, hsa-miR-3199, hsa-miR-548l, hsa-miR-208b-3p,
hsa-miR-1243, hsa-miR-3148, hsa-miR-3125, hsa-let-7b-5p, hsa-miR-3689b-3p, hsa-miR-1261, hsa-miR-548ah-3p, hsa-miR-4632-3p, hsa-miR-6785-5p, hsa-miR-5007-5p, hsa-miR-215-5p, hsa-miR-640, hsa-miR-759, hsa-miR-1911-3p, hsa-miR-509-5p, hsa-miR-302a-3p, hsa-miR-6509-5p, hsa-miR-8066, hsa-miR-6867-5p, hsa-miR-6787-3p, hsa-miR-4516, hsa-miR-6809-3p, hsa-miR-769-5p, hsa-miR-19b-3p, hsa-miR-557,
hsa-miR-5003-3p, hsa-miR-5186, hsa-miR-4423-5p, hsa-miR-302f, hsa-miR-548c-5p, hsa-miR-548d-5p, hsa-miR-5589-5p, hsa-miR-1284, hsa-miR-190a-3p, hsa-miR-3140-3p, hsa-miR-6883-3p, hsa-miR-454-5p, hsa-miR-520b-3p, hsa-miR-657, hsa-miR-542-3p, hsa-miR-548bb-5p, hsa-miR-3919, hsa-miR-4277, hsa-miR-3664-3p, hsa-miR-1205, hsa-miR-6884-5p, hsa-miR-2116-3p, hsa-miR-498-5p, hsa-miR-4252, hsa-miR-374a-3p,
hsa-miR-548ae-3p, hsa-miR-383-5p, hsa-miR-6504-3p, hsa-miR-2278, hsa-miR-1202, hsa-miR-7844-5p, hsa-miR-1976, hsa-miR-106a-3p, hsa-miR-23a-3p, hsa-miR-96-5p, hsa-miR-4670-3p, hsa-miR-4798-5p, hsa-miR-146b-3p, hsa-miR-26a-1-3p, hsa-miR-582-5p, hsa-miR-379-3p, hsa-miR-548s, hsa-miR-3940-3p, hsa-miR-411-3p, hsa-miR-335-3p, hsa-miR-6837-5p, hsa-miR-449a, hsa-miR-4786-5p, hsa-miR-6791-5p, hsa-miR-98-5p,
hsa-miR-6856-5p, hsa-miR-143-5p, hsa-miR-138-5p, hsa-miR-5091, hsa-miR-3165, hsa-miR-1343-5p, hsa-miR-217-5p, hsa-miR-936, hsa-miR-125a-5p, hsa-miR-1913, hsa-miR-6744-3p, hsa-let-7g-3p, hsa-miR-6769b-5p, hsa-miR-4477b, hsa-miR-17-3p, hsa-miR-422a, hsa-miR-663a, hsa-miR-6128, hsa-miR-3152-5p, hsa-miR-3652, hsa-miR-4476, hsa-miR-3190-5p, hsa-miR-423-5p, hsa-miR-486-3p, hsa-miR-4257,
hsa-miR-374c-5p, hsa-miR-128-2-5p, hsa-miR-10b-5p, hsa-miR-5692a, hsa-miR-6881-5p, hsa-miR-6840-3p, hsa-miR-504-3p, hsa-miR-3978, hsa-miR-4309, hsa-miR-6501-5p, hsa-miR-1827, hsa-miR-188-3p, hsa-miR-1305, hsa-miR-302c-3p, hsa-miR-548d-3p, hsa-miR-4474-3p, hsa-miR-3135b, hsa-miR-6780a-5p, hsa-miR-892c-5p, hsa-miR-376b-5p, hsa-miR-6765-5p, hsa-miR-7153-5p, hsa-miR-6808-5p, hsa-miR-629-3p, hsa-miR-6733-3p,
hsa-miR-216b-3p, hsa-miR-4433a-3p, hsa-miR-6799-3p, hsa-miR-6796-5p, hsa-miR-515-5p, hsa-miR-34b-5p, hsa-miR-520a-3p, hsa-miR-5006-5p, hsa-miR-5002-5p, hsa-miR-4534, hsa-miR-5194, hsa-miR-4775, hsa-miR-4725-5p, hsa-miR-6756-5p, hsa-miR-1184, hsa-miR-655-5p, hsa-miR-1910-5p, hsa-miR-4691-5p, hsa-miR-4506, hsa-miR-3941, hsa-miR-6499-3p, hsa-miR-3122, hsa-miR-383-3p, hsa-miR-518a-5p, hsa-miR-6769b-3p,
hsa-miR-5694, hsa-miR-578, hsa-miR-6831-5p, hsa-miR-5692c, hsa-miR-6766-5p, hsa-miR-3124-3p, hsa-miR-4632-5p, hsa-miR-1207-5p, hsa-miR-148b-3p, hsa-miR-3681-3p, hsa-miR-1294, hsa-miR-519a-3p, hsa-miR-3150b-3p, hsa-miR-1233-3p, hsa-miR-4735-3p, hsa-miR-6854-5p, hsa-miR-2277-5p, hsa-miR-7843-5p, hsa-miR-519d-5p, hsa-miR-935, hsa-miR-3065-3p, hsa-miR-6832-5p, hsa-miR-1260b, hsa-miR-183-3p, hsa-miR-6738-5p,
hsa-miR-4795-5p, hsa-miR-4772-3p, hsa-miR-375-3p, hsa-miR-6820-3p, hsa-miR-6835-3p, hsa-miR-6737-5p, hsa-miR-196a-3p, hsa-miR-25-5p, hsa-miR-559, hsa-miR-145-5p, hsa-miR-6790-3p, hsa-miR-22-5p, hsa-miR-4326, hsa-miR-320a-3p, hsa-miR-603, hsa-miR-1303, hsa-miR-23b-5p, hsa-miR-6827-3p, hsa-miR-548p, hsa-miR-32-5p, hsa-miR-7-5p, hsa-miR-653-5p, hsa-miR-4783-3p, hsa-miR-330-5p, hsa-miR-3666,
hsa-miR-6833-3p, hsa-miR-584-3p, hsa-miR-4452, hsa-miR-200b-5p, hsa-miR-4432, hsa-miR-556-5p, hsa-miR-146b-5p, hsa-miR-5698, hsa-miR-3663-5p, hsa-miR-527, hsa-miR-6878-3p, hsa-miR-433-3p, hsa-miR-548aq-3p, hsa-miR-548am-3p, hsa-miR-199a-5p, hsa-miR-6730-5p, hsa-miR-6821-3p, hsa-miR-6765-3p, hsa-miR-645, hsa-miR-3973, hsa-miR-506-3p, hsa-miR-6129, hsa-miR-373-3p, hsa-miR-325, hsa-miR-4279,
hsa-miR-146a-5p, hsa-miR-670-5p, hsa-miR-1185-1-3p, hsa-miR-2682-5p, hsa-miR-4731-5p, hsa-miR-4738-3p, hsa-miR-6826-5p, hsa-miR-6848-3p, hsa-miR-6720-5p, hsa-miR-548a-5p, hsa-miR-6889-3p, hsa-miR-222-3p, hsa-miR-656-3p, hsa-miR-4692, hsa-miR-27b-3p, hsa-miR-6502-5p, hsa-miR-3170, hsa-miR-6823-5p, hsa-miR-7159-3p, hsa-miR-26a-5p, hsa-miR-507, hsa-miR-7110-3p, hsa-miR-4316, hsa-miR-5584-3p, hsa-miR-6771-5p,
hsa-miR-338-5p, hsa-miR-203a-3p, hsa-miR-380-3p, hsa-let-7d-5p, hsa-miR-27a-3p, hsa-miR-206, hsa-miR-24-3p, hsa-miR-4688, hsa-miR-619-5p, hsa-miR-17-5p, hsa-miR-6879-5p, hsa-miR-4650-3p, hsa-miR-548o-5p, hsa-miR-4311, hsa-miR-940, hsa-miR-4797-5p, hsa-miR-3682-5p, hsa-miR-33b-5p, hsa-miR-3613-3p, hsa-miR-4689, hsa-miR-3925-5p, hsa-miR-6859-3p, hsa-miR-99b-5p, hsa-miR-3202, hsa-miR-499a-5p,
hsa-miR-526b-3p, hsa-miR-4768-3p, hsa-miR-2116-5p, hsa-miR-331-3p, hsa-miR-3922-5p, hsa-let-7c-3p, hsa-miR-4706, hsa-miR-6516-5p, hsa-miR-802, hsa-miR-362-3p, hsa-miR-6800-3p, hsa-miR-6858-5p, hsa-miR-6842-3p, hsa-miR-6881-3p, hsa-miR-4753-3p, hsa-miR-3622a-3p, hsa-miR-196a-5p, hsa-miR-8087, hsa-miR-5572, hsa-miR-2113, hsa-miR-411-5p, hsa-miR-133a-3p, hsa-miR-6073, hsa-miR-26b-5p, hsa-miR-376c-5p,
hsa-miR-4643, hsa-miR-3654, hsa-miR-744-3p, hsa-miR-4693-3p, hsa-miR-7977, hsa-miR-3934-5p, hsa-miR-29a-3p, hsa-miR-1283, hsa-let-7e-5p, hsa-miR-526b-5p, hsa-miR-513b-5p, hsa-miR-6864-5p, hsa-miR-181b-5p, hsa-miR-4645-5p, hsa-miR-6772-3p, hsa-miR-4438, hsa-miR-6513-3p, hsa-miR-328-3p, hsa-miR-6763-5p, hsa-miR-4763-3p, hsa-miR-6858-3p, hsa-miR-3168, hsa-miR-6741-5p, hsa-miR-135b-5p, hsa-miR-6869-5p,
hsa-miR-192-5p, hsa-miR-25-3p, hsa-miR-4747-5p, hsa-miR-211-3p, hsa-miR-3156-3p, hsa-miR-181c-5p, hsa-miR-1225-3p, hsa-miR-939-3p, hsa-miR-212-3p, hsa-miR-361-5p, hsa-miR-605-3p, hsa-miR-378i, hsa-miR-200a-5p, hsa-miR-4433a-5p, hsa-miR-4782-3p, hsa-miR-4493, hsa-miR-3173-5p, hsa-miR-4651, hsa-miR-548ac, hsa-miR-3622b-3p, hsa-miR-6852-5p, hsa-miR-5189-3p, hsa-miR-570-3p, hsa-miR-4699-5p, hsa-miR-6813-3p,
hsa-miR-378a-5p, hsa-miR-4465, hsa-miR-8074, hsa-miR-299-3p, hsa-miR-4789-5p, hsa-miR-3606-5p, hsa-miR-1293, hsa-miR-4434, hsa-miR-6738-3p, hsa-miR-5695, hsa-miR-4771, hsa-miR-6792-3p, hsa-miR-1289, hsa-miR-4421, hsa-miR-212-5p, hsa-miR-1288-5p, hsa-miR-670-3p, hsa-miR-4716-5p, hsa-miR-4732-5p, hsa-miR-298, hsa-miR-6746-5p, hsa-miR-660-3p, hsa-miR-5047, hsa-miR-5004-3p, hsa-miR-630,
hsa-miR-6882-5p, hsa-miR-3188, hsa-miR-1262, hsa-miR-30e-5p, hsa-miR-299-5p, hsa-miR-429, hsa-miR-548b-5p, hsa-miR-92a-3p, hsa-miR-4789-3p, hsa-miR-6506-5p, hsa-miR-6828-3p, hsa-miR-6758-5p, hsa-miR-4531, hsa-miR-6876-5p, hsa-miR-6769a-5p, hsa-miR-633, hsa-miR-7111-3p, hsa-miR-4796-3p, hsa-miR-4261, hsa-miR-1301-3p, hsa-miR-5011-5p, hsa-miR-181d-5p, hsa-miR-3153, hsa-miR-374b-5p, hsa-miR-5580-5p,
hsa-miR-1247-3p, hsa-miR-6739-3p, hsa-miR-7156-3p, hsa-miR-130b-5p, hsa-miR-135a-5p, hsa-miR-16-1-3p, hsa-miR-6133, hsa-miR-3163, hsa-miR-4786-3p, hsa-miR-3192-5p, hsa-miR-3925-3p, hsa-let-7f-2-3p, hsa-miR-1226-3p, hsa-miR-6500-5p, hsa-miR-5196-5p, hsa-miR-4757-5p, hsa-miR-223-5p, hsa-miR-877-3p, hsa-miR-15a-5p, hsa-miR-29b-3p, hsa-miR-548t-5p, hsa-miR-561-5p, hsa-miR-520d-3p, hsa-miR-5193, hsa-miR-6830-5p,
hsa-miR-197-5p, hsa-miR-6845-3p, hsa-miR-340-5p, hsa-miR-4495, hsa-miR-4713-5p, hsa-miR-3927-3p, hsa-miR-4649-3p, hsa-miR-4722-5p, hsa-miR-340-3p, hsa-miR-6807-5p, hsa-miR-6889-5p, hsa-miR-6764-5p, hsa-miR-3975, hsa-miR-548ar-5p, hsa-miR-106b-5p, hsa-miR-374a-5p, hsa-miR-518f-3p, hsa-miR-3064-5p, hsa-miR-6782-5p, hsa-miR-4537, hsa-miR-6787-5p, hsa-miR-520e-3p, hsa-miR-575, hsa-miR-200b-3p, hsa-miR-548au-5p,
hsa-miR-128-3p, hsa-miR-125b-1-3p, hsa-miR-1208, hsa-miR-6804-5p, hsa-miR-4306, hsa-miR-510-3p, hsa-miR-548az-5p, hsa-miR-6783-3p, hsa-miR-552-3p, hsa-miR-766-5p, hsa-miR-3689d, hsa-miR-3614-3p, hsa-miR-10a-5p, hsa-miR-125a-3p, hsa-miR-1224-5p, hsa-miR-532-5p, hsa-miR-6807-3p, hsa-miR-346, hsa-miR-6811-5p, hsa-miR-29c-5p, hsa-miR-5699-3p, hsa-miR-6759-5p, hsa-miR-6847-3p, hsa-miR-1260a, hsa-miR-6871-3p,
hsa-let-7i-5p, hsa-miR-6760-5p, hsa-miR-20b-5p, hsa-miR-148a-5p, hsa-miR-30a-3p, hsa-miR-1185-2-3p, hsa-miR-887-5p, hsa-miR-1321, hsa-miR-30c-2-3p, hsa-miR-33a-5p, hsa-miR-93-3p, hsa-miR-548ad-5p, hsa-miR-519b-3p, hsa-miR-6742-3p, hsa-miR-450b-5p, hsa-miR-6851-5p, hsa-miR-6878-5p, hsa-miR-3193, hsa-miR-5703, hsa-miR-545-3p, hsa-miR-6884-3p, hsa-miR-6747-5p, hsa-miR-6799-5p, hsa-miR-4735-5p, hsa-miR-378f,
hsa-miR-378d, hsa-miR-128-1-5p, hsa-miR-320e, hsa-miR-3201, hsa-miR-219a-5p, hsa-miR-675-3p, hsa-miR-6843-3p, hsa-miR-580-5p, hsa-miR-3928-5p, hsa-miR-1343-3p, hsa-miR-4435, hsa-miR-510-5p, hsa-miR-6793-5p, hsa-miR-193b-3p, hsa-miR-18b-5p, hsa-miR-3680-5p, hsa-miR-342-5p, hsa-miR-4739, hsa-miR-548ae-5p, hsa-miR-5692b, hsa-miR-4327, hsa-miR-4477a, hsa-miR-6732-3p, hsa-miR-302e, hsa-miR-1273h-5p,
hsa-miR-129-5p, hsa-miR-6891-5p, hsa-miR-6855-5p, hsa-miR-1-3p, hsa-miR-451a, hsa-miR-18a-5p, hsa-miR-1238-3p, hsa-miR-493-5p, hsa-miR-505-5p, hsa-miR-133b, hsa-miR-520c-3p, hsa-miR-4500, hsa-miR-3175, hsa-miR-1287-5p, hsa-miR-370-3p, hsa-miR-6893-3p, hsa-miR-7106-5p, hsa-miR-608, hsa-miR-4324, hsa-let-7a-2-3p, hsa-miR-377-5p, hsa-miR-335-5p, hsa-miR-4679, hsa-miR-3657, hsa-miR-4685-5p,
hsa-miR-502-3p, hsa-miR-369-3p, hsa-miR-6507-5p
